ZNF469 (zinc finger protein 469)
Homo sapiens, ChEA3 tissue library, lung

Content: genes co-expressed with the factor in samples of this tissue

Co-expressed genes (300):
COL1A1, FOXL1, CHRM2, COL12A1, WNT5A, BDKRB1, LOXL2, CHAC1, SCARF2, LOX, COL6A1, MFGE8, RP11-1166P10.1, COL6A3, COL6A2, IGFBP5, SYDE1, FBN2, PRRX2, GLI2, TMEM158, GPR176, AC008522.1, FZD7, FMN2,
NID2, EFEMP2, CD248, COL1A2, ANO4, NTF3, ADAMTS2, ITGA11, FAM20C, GPC1, GAS6, SALL1, VASN, GREM1, PLOD1, FZD2, CHPF2, COL5A1, ZNF703, CLIP2, RGMB, P3H3, SERPINH1, EXT1, DKK3,
SH3BP4, SLC39A13, TTYH3, CKAP4, FSTL1, EHD2, CERCAM, MARVELD1, SLC2A10, CNTNAP1, MXRA8, TRPA1, LOXL1, CLIP3, CLDN11, PARVA, ADGRA2, GPR37, RP11-404P21.8, VAT1L, CSDC2, PXDN, ZC3H7B, COL4A2, MAGED4B,
ARHGAP23, MAP4, PLPPR2, GABRB1, FKBP10, LYPD1, MGAT5, TRAM2, EMILIN1, FLNC, LPAR1, RUSC2, ACTG2, CDK15, RECK, AP2A1, KIRREL1, NLGN2, AHRR, LTBP1, SCN5A, CALD1, ARSJ, CTIF, ZBTB47,
PCDHGB5, ACTN1, SCARA3, SH3RF3, MMP14, DAP, WNT5B, PLOD3, SCN9A, POFUT2, PCDHGA7, TEAD3, TIMP2, MEIS3, COL4A1, FAM114A1, TMEM200C, RRBP1, BCAR1, ADAM19, EVI5L, GALNT5, MRC2, RAI14, IRS1,
BACE1, CTHRC1, SPON2, TPM2, AK5, ADAMTS5, FBN1, ZDHHC8, FOXD1, ALDH1L2, CAVIN1, NES, NAV1, TMTC1, GPX8, ADAMTS12, BDKRB2, FBLIM1, FST, EPHB2, PEA15, ITGA5, CALU, RTL8C, MICAL2,
PSAT1P1, THBS1, PDLIM7, ADAMTS7, FGF5, FRMD6, F2R, RP11-100G15.7, NECTIN3, ALPK2, SSC5D, GPSM1, TPM4, MAP1A, CSPG4, SEC61A1, KIF7, CRIM1, NPR2, SGIP1, DIP2C, MYLK, STK32B, QSOX1, SEC24D,
EVA1B, PCDHGB4, ATP8B2, PALLD, ANKRD52, VEGFC, SEPTIN11, FGD1, KDELR3, CHST14, COL16A1, MAB21L2, PIP5K1C, LARP6, CLMP, TAGLN, PIK3R2, TMEM214, STC2, B3GNT9, TSLIG3A, CORO2B, RP11-805F19.4, MARCHF4, ANO10,
RAB23, SMPD1, DPYSL4, TLN2, HOXB6, CHPF, CCN4, RIPOR3, FGFR1, RAB3B, PCDHGA4, SPEG, RHBDF1, P3H1, ARSB, MYL9, TOR4A, FSCN1, IKBIP, RP11-104C4.4, EVC, LINC02693, CD44, THSD4, DCTN1,
TMEM184B, SCYL1, WLS, WIZ, ZMAT3, PCDHGB3, PLAT, SHISA4, EDA2R, NLRP10, SCAF1, ESPNL, TMEM240, LASP1, DENND2A, C10orf55, ZNF804A, PITX1, DRP2, TPM1, LRRC17, CARM1, NUMBL, SMURF2, ARID5B,
SHISAL1, PCOLCE, NALF1, SMG6, EIF2AK4, ITGB5, PTX3, GNA12, TPBG, TMEM200A, OSR1, SLC6A9, DAPK3, CTD-2228K2.1, SAMD4A, ANXA6, TUBB6, FAT1, ACO1, CTAG2, MEGF8, MAGED1, FN1, ECM1, PCDHGA3,
RAB11FIP5, HOXB3, DCLK2, FOXF1, PLXNA3, COL15A1, HS6ST1, HDLBP, SDF4, GJD3, AKT1S1, MYO10, NT5DC2, RIC8A, RP11-100G15.10, FAP, LAMB1, EPG5, FARP1, IGFBP4, COL18A1, SGCD, SGCB, NCKAP5L, PLBD2
